# Chromosome 18

Organism: Homo sapiens
Source: miEAA, miRBase Chromosomes precursor

microRNAs (35):
hsa-mir-1-2, hsa-mir-122, hsa-mir-122b, hsa-mir-133a-1, hsa-mir-1539, hsa-mir-187, hsa-mir-302f, hsa-mir-3156-2, hsa-mir-320c-1, hsa-mir-320c-2, hsa-mir-3929, hsa-mir-3975, hsa-mir-3976, hsa-mir-4317, hsa-mir-4318, hsa-mir-4319, hsa-mir-4320, hsa-mir-4526, hsa-mir-4527, hsa-mir-4528, hsa-mir-4529, hsa-mir-4741, hsa-mir-4743, hsa-mir-4744, hsa-mir-5011,
hsa-mir-5190, hsa-mir-548av, hsa-mir-5583-1, hsa-mir-5583-2, hsa-mir-6718, hsa-mir-6788, hsa-mir-7153, hsa-mir-8057, hsa-mir-8078, hsa-mir-924
